Organism: Caenorhabditis elegans
Source: Gene Ontology annotations
Aspect: molecular function
Evidence codes: IBA biological aspect of ancestor

Genes annotated directly (1):
- sesn-1 (Sestrin homolog): enables, IBA

Further genes annotated to more specific terms (32):
T07E3.3 R08F11.7 gst-20 ctl-3 gpx-6 hpx-2 pxn-2 gpx-1 ctl-1 skpo-2 gstk-2 gstk-1 gst-6 ctl-2 K10B4.1 gpx-7 C46A5.4 pxn-1 gpx-5 gpx-3 T06D8.10 gpx-2 duox-2 bli-3 gpx-4
mlt-7 prdx-6 gst-36 prdx-3 skpo-1 skpo-3 prdx-2

GO term: oxidoreductase activity, acting on peroxide as acceptor
Catalysis of an oxidation-reduction (redox) reaction in which the peroxide group acts as a hydrogen or electron acceptor.
Identifier: GO:0016684
Parent terms: is a oxidoreductase activity
Child terms with annotated genes: peroxidase activity (32)
